MP_ABNORMAL_EFFECTOR_MEMORY_T_HELPER_CELL_NUMBER
Mus musculus, MSigDB 2026.2.Mm, Mammalian Phenotype Ontology

anomaly in the number of CD4-positive alpha-beta T-helper cells with a CD44-positive, CD62L-negative memory phenotype

Exact source: MP:0013770

Members (54):
- 3425401B19Rik (RIKEN cDNA 3425401B19 gene)
- Abcg5 (ATP binding cassette subfamily G member 5)
- Arpc1b (actin related protein 2/3 complex, subunit 1B)
- Bach2 (BTB and CNC homology, basic leucine zipper transcription factor 2)
- Card11 (caspase recruitment domain family, member 11)
- Cd38 (CD38 antigen)
- Churc1 (churchill domain containing 1)
- Clock (clock circadian regulator)
- Cnpy2 (canopy FGF signaling regulator 2)
- Cobl (cordon-bleu WH2 repeat)
- Cog6 (component of oligomeric golgi complex 6)
- Copa (coatomer protein complex subunit alpha)
- Cpm (carboxypeptidase M)
- Cxcr2 (C-X-C motif chemokine receptor 2)
- Dcaf12 (DDB1 and CUL4 associated factor 12)
- Dcaf15 (DDB1 and CUL4 associated factor 15)
- Dph6 (diphthamine biosynthesis 6)
- Duoxa2 (dual oxidase maturation factor 2)
- Fbxl3 (F-box and leucine-rich repeat protein 3)
- Flt3 (FMS-like tyrosine kinase 3)
- Fnip1 (folliculin interacting protein 1)
- Gda (guanine deaminase)
- Hcar1 (hydrocarboxylic acid receptor 1)
- Irak3 (interleukin-1 receptor-associated kinase 3)
- Klhl6 (kelch-like 6)
- Klk10 (kallikrein related-peptidase 10)
- Krt1 (keratin 1)
- Lig4 (ligase IV, DNA, ATP-dependent)
- Mettl5 (methyltransferase 5, N6-adenosine)
- Mir155 (microRNA 155)
- Mpp1 (membrane protein, palmitoylated)
- Nipsnap3a (nipsnap homolog 3A)
- Nrde2 (nrde-2 necessary for RNA interference, domain containing)
- Nub1 (negative regulator of ubiquitin-like proteins 1)
- Nup210 (nucleoporin 210)
- Obox7 (oocyte specific homeobox 7)
- Pepd (peptidase D)
- Ppp3cb (protein phosphatase 3, catalytic subunit, beta isoform)
- Psmb11 (proteasome (prosome, macropain) subunit, beta type, 11)
- Rasgrp3 (RAS, guanyl releasing protein 3)
- Rnf128 (ring finger protein 128)
- Serpinb9 (serine (or cysteine) peptidase inhibitor, clade B, member 9)
- Sik3 (SIK family kinase 3)
- Slc6a4 (solute carrier family 6 (neurotransmitter transporter, serotonin), member 4)
- Socs1 (suppressor of cytokine signaling 1)
- Sox8 (SRY (sex determining region Y)-box 8)
- Spred1 (sprouty protein with EVH-1 domain 1, related sequence)
- Tgfa (transforming growth factor alpha)
- Tmem60 (transmembrane protein 60)
- Tnfaip3 (tumor necrosis factor, alpha-induced protein 3)
- Trex1 (three prime repair exonuclease 1)
- Trim9 (tripartite motif-containing 9)
- Xrcc5 (X-ray repair complementing 5)
- Ydjc (YdjC homolog (bacterial))
